# Reboxetine

Organism: Homo sapiens
Source: DSigDB
Evidence: text mining of abstracts

Genes named with it (5):
- HTT (huntingtin): PMID 21263010, 21263010, 24821570, 21666748, 24098676
- BDNF-AS (BDNF antisense RNA): PMID 24451568, 22968760, 22652058, 22318196, 22318196, 21666748
- DDR2 (discoidin domain receptor tyrosine kinase 2): PMID 23784737, 20813509, 22194183, 21206527, 20940209, 22401815
- TSPAN1 (tetraspanin 1): PMID 22807144, 20423348, 23042643, 24005671, 21800042, 21531286
- MAOB (monoamine oxidase B): PMID 21418667, 21155988, 22171584, 21200377, 21200377
